# GOMF_GUANYLYLTRANSFERASE_ACTIVITY

Organism: Homo sapiens
Source: MSigDB 2026.2.Hs, GO molecular function

guanylyltransferase activity

Members (9):
FPGT GDPGP1 GMPPB RNGTT RTCB TENT4A TENT4B THG1L TSLIG1

Exact source: GO:0070568
